Organism: Homo sapiens
Source: miEAA, GO Annotations indirect mature

microRNAs (68):
hsa-let-7a-3p hsa-let-7b-3p hsa-let-7f-1-3p hsa-let-7f-2-3p hsa-miR-1185-1-3p hsa-miR-1185-2-3p hsa-miR-1228-3p hsa-miR-1272 hsa-miR-1306-5p hsa-miR-132-3p hsa-miR-1322 hsa-miR-143-5p hsa-miR-148a-5p hsa-miR-186-5p hsa-miR-190a-3p hsa-miR-192-5p hsa-miR-194-3p hsa-miR-194-5p hsa-miR-1976 hsa-miR-2115-5p hsa-miR-215-5p hsa-miR-216b-3p hsa-miR-221-5p hsa-miR-27a-5p hsa-miR-300
hsa-miR-34a-5p hsa-miR-34c-5p hsa-miR-377-3p hsa-miR-381-3p hsa-miR-3944-5p hsa-miR-409-3p hsa-miR-412-3p hsa-miR-4474-3p hsa-miR-4477a hsa-miR-449a hsa-miR-449b-5p hsa-miR-4517 hsa-miR-4642 hsa-miR-4666a-3p hsa-miR-4695-5p hsa-miR-4720-5p hsa-miR-4722-3p hsa-miR-4789-5p hsa-miR-4799-3p hsa-miR-5011-5p hsa-miR-507 hsa-miR-5087 hsa-miR-520d-5p hsa-miR-524-5p hsa-miR-557
hsa-miR-5588-5p hsa-miR-576-3p hsa-miR-656-3p hsa-miR-660-3p hsa-miR-6727-3p hsa-miR-6730-3p hsa-miR-6747-3p hsa-miR-6754-3p hsa-miR-6837-3p hsa-miR-7108-5p hsa-miR-7849-3p hsa-miR-802 hsa-miR-8064 hsa-miR-8069 hsa-miR-8073 hsa-miR-936 hsa-miR-98-3p hsa-miR-98-5p

microRNA set: 10-formyltetrahydrofolate catabolic process (GO:0009258)
